response to laminar fluid shear stress
Mus musculus, Gene Ontology annotations

Any process that results in a change in state or activity of a cell or an organism (in terms of movement, secretion, enzyme production, gene expression, etc.) as a result of a laminar fluid shear stress stimulus. Laminar fluid flow is the force acting on an object in a system where the fluid is moving across a solid surface in parallel layers. As an example, laminar shear stress can be seen where blood flows against the luminal side of blood vessel walls.

Identifier: GO:0034616
Parent terms: is a response to fluid shear stress
Child terms with annotated genes: cellular response to laminar fluid shear stress (6)
Aspect: biological process
Evidence codes: IEA electronic annotation; ISO sequence orthology

Genes annotated directly (1):
- Abca1 (ATP-binding cassette, sub-family A member 1): involved in, IEA; ISO

Genes annotated directly: involved in, IEA (4):
Tgfb1, Klf2, Smad7, Smad6

Further genes annotated to more specific terms (5):
- Ass1 (argininosuccinate synthetase 1)
- Klf4 (Kruppel-like transcription factor 4 (gut))
- Mapk7 (mitogen-activated protein kinase 7)
- Nfe2l2 (nuclear factor, erythroid derived 2, like 2)
- Xbp1 (X-box binding protein 1)
